tobacco use disorder
Homo sapiens, Harmonizome dataset GAD Gene-Disease Associations

Set type: disease
Association: gene-disease associations curated from genetic association studies
Measurement: genetic association by data aggregation from genome-wide association and other genetic association studies

Genes (2164):
A4GNT, AADAC, AAK1, AAMDC, ABAT, ABCA1, ABCA12, ABCA13, ABCA4, ABCA6, ABCB1, ABCB11, ABCB8, ABCC12, ABCC3, ABCC4, ABCD3, ABCG8, ABHD10, ABLIM2, ABR, ABTB2, ABTB3, ACACA, ACACB,
ACAD10, ACAN, ACAP1, ACBD6, ACE, ACER2, ACER3, ACOT11, ACOT12, ACOT2, ACOX2, ACP1, ACP3, ACSBG1, ACSL5, ACSL6, ACSM3, ACSS1, ACSS3, ACTN2, ACTR3B, ACVR1B, ACVR2A, ACYP2, ADA2,
ADAM12, ADAM17, ADAM18, ADAM22, ADAM23, ADAM32, ADAMTS12, ADAMTS14, ADAMTS16, ADAMTS18, ADAMTS6, ADAMTS9, ADAMTSL1, ADAP2, ADAR, ADARB1, ADARB2, ADCY10, ADCY2, ADCY8, ADD2, ADD3, ADGRB3, ADGRD1, ADGRD2,
ADGRF5, ADGRG6, ADGRL3, ADGRV1, ADI1, ADIPOR2, ADK, ADORA3, ADPGK, ADRA1A, ADRA1B, ADTRP, AFDN, AFF1, AFF3, AFF4, AFG1L, AGBL1, AGBL3, AGBL4, AGL, AGMAT, AGPAT3, AGPAT4, AGPAT5,
AGPS, AHI1, AHSG, AICDA, AIG1, AK5, AK7, AK8, AK9, AKAP13, AKAP7, AKAP9, AKNAD1, AKR1C3, AKR1D1, ALDH18A1, ALDH1A1, ALDH1A2, ALDH1L2, ALDH3A1, ALDH3A2, ALDH5A1, ALDH6A1, ALDH9A1, ALG1,
ALG8, ALK, ALMS1, ALOX5AP, ALPL, ALS2, AMDHD1, AMPD3, AMPH, AMZ2, ANGPT2, ANK1, ANK2, ANK3, ANKDD1B, ANKFN1, ANKH, ANKIB1, ANKK1, ANKMY1, ANKRD12, ANKRD17, ANKRD22, ANKRD44, ANKS1A,
ANKS1B, ANO2, ANO3, ANO6, ANO9, ANPEP, ANXA2, ANXA4, AOAH, AOPEP, AOX1, AP1G1, AP1S3, AP3B1, AP3D1, AP3S1, APAF1, APBA1, APBA2, APBB1, APBB1IP, APCDD1, APCDD1L, APH1A, APLP2,
APOB, APOL3, APP, AQP2, AQP9, AQR, ARB2A, AREL1, ARFGAP3, ARFGEF1, ARHGAP10, ARHGAP15, ARHGAP17, ARHGAP20, ARHGAP22, ARHGAP24, ARHGAP26, ARHGEF10, ARHGEF10L, ARHGEF11, ARHGEF12, ARHGEF28, ARHGEF3, ARID1B, ARID3A,
ARID3B, ARID4B, ARL15, ARMC1, ARMC10, ARMC3, ARMC9, ARMH4, ARPP21, ARRB1, ARRB2, ARSB, ARSG, ART3, ARVCF, ASAH1, ASB16, ASB5, ASCC3, ASIC2, ASPHD2, ASTN1, ASTN2, ASXL3, ATAD1,
ATAD5, ATE1, ATF2, ATF5, ATG10, ATG2A, ATG5, ATG7, ATG9A, ATP10A, ATP10D, ATP11A, ATP12A, ATP2B2, ATP2B4, ATP2C2, ATP5IF1, ATP6V0A4, ATP6V1B2, ATP6V1C1, ATP6V1C2, ATP6V1G2, ATP8A1, ATP8A2, ATP8B4,
ATP9A, ATPAF1, ATPSCKMT, ATRN, ATRNL1, ATXN1, ATXN10, ATXN7L2, AURKA, AUTS2, AVEN, AXDND1, AXIN1, B3GLCT, B4GALNT2, B4GALNT3, B4GALT1, BABAM2, BACH2, BANF2, BANK1, BANP, BARD1, BAZ1A, BBOX1,
BBS4, BBS9, BCAS1, BCAT1, BCHE, BCKDHB, BCL11A, BCL2L13, BCL2L14, BCL6, BCL9, BCR, BDNF, BDP1, BICC1, BICD1, BICDL1, BICRA, BID, BIK, BIN2, BLNK, BMP5, BMP6, BMP8B,
BMPR2, BNC2, BOD1L1, BOLA3, BRAF, BRCA1, BRD1, BRD9, BRDT, BRINP3, BRWD1, BTAF1, BTBD10, BTBD16, BTBD9, BTRC, BZW2, C10orf53, C12orf42, C12orf56, C16orf46, C19orf53, C1GALT1, C1orf105, C1QB,
C1RL, C22orf31, C2orf76, C3, C4BPB, C4orf36, C4orf50, C7orf57, C8A, C8orf76, CA10, CA14, CA6, CAAP1, CAB39L, CABCOCO1, CABIN1, CABYR, CACHD1, CACNA1A, CACNA1B, CACNA1C, CACNA1D, CACNA1E, CACNA1S,
CACNA2D1, CACNA2D3, CACNA2D4, CACNB2, CAD, CADM1, CADM2, CADPS, CADPS2, CALCRL, CALD1, CALM2, CALN1, CAMK1D, CAMK2A, CAMK2B, CAMK2D, CAMK4, CAMKK2, CAMKMT, CAMTA1, CAPN13, CAPN2, CAPN9, CAPZB,
CARD8, CARMIL1, CARS2, CASP5, CASP7, CASP9, CAST, CATSPER2, CATSPERD, CATSPERE, CBL, CBLL1, CBS, CCBE1, CCDC102B, CCDC13, CCDC146, CCDC148, CCDC15, CCDC171, CCDC172, CCDC174, CCDC178, CCDC184, CCDC198,
CCDC25, CCDC27, CCDC33, CCDC38, CCDC39, CCDC57, CCDC6, CCDC66, CCDC7, CCDC73, CCDC85A, CCDC88A, CCDC91, CCHCR1, CCKBR, CCL14, CCL15, CCM2, CCNT2, CCP110, CCR6, CCSER1, CCSER2, CD109, CD163,
CD163L1, CD180, CD200, CD226, CD244, CD2AP, CD300LB, CD33, CD34, CD5L, CD8B, CDC123, CDC14A, CDC25A, CDC34, CDC42BPB, CDC45, CDCA2, CDCA5, CDH10, CDH11, CDH12, CDH13, CDH18, CDH2,
CDH20, CDH23, CDH26, CDH4, CDH7, CDH8, CDIP1, CDK14, CDK19, CDK5, CDKAL1, CDKL1, CDKL3, CDON, CDR2, CDS2, CDYL2, CEACAM20, CEACAM3, CECR2, CELA1, CELF2, CELF4, CELSR1, CEMIP,
CENPO, CENPP, CEP112, CEP128, CEP15, CEP170, CEP192, CEP295, CEP350, CEP43, CEP85L, CEP95, CEPT1, CERKL, CERS6, CES2, CES5A, CFAP20DC, CFAP210, CFAP299, CFAP418, CFAP53, CFAP54, CFAP61, CFAP69,
CFAP77, CFAP90, CFAP92, CFAP95, CFAP96, CFI, CGA, CHAT, CHCHD3, CHCHD6, CHD1, CHD2, CHD6, CHD9, CHI3L2, CHID1, CHL1, CHN1, CHN2, CHRM2, CHRM5, CHRNA1, CHRNA10, CHRNA2, CHRNA3,
CHRNA4, CHRNA5, CHRNA6, CHRNA7, CHRNA9, CHRNB1, CHRNB2, CHRNB3, CHRNB4, CHRND, CHRNE, CHRNG, CHST11, CHST8, CIB4, CIITA, CIMAP2, CIT, CKS1B, CLASP2, CLCN1, CLCN6, CLDN1, CLDN10, CLDN14,
CLEC16A, CLGN, CLHC1, CLIC4, CLIC5, CLINT1, CLIP2, CLMP, CLNK, CLNS1A, CLRN3, CLSTN2, CLTCL1, CLUL1, CLVS1, CMC2, CMIP, CMKLR1, CMPK2, CMSS1, CMTM8, CNBD1, CNDP1, CNGB3, CNIH3,
CNKSR3, CNN3, CNNM1, CNNM2, CNOT2, CNOT4, CNOT6L, CNR1, CNRIP1, CNTFR, CNTLN, CNTN1, CNTN3, CNTN5, CNTN6, CNTNAP2, CNTNAP4, CNTNAP5, COBL, COBLL1, COL14A1, COL17A1, COL19A1, COL1A1, COL21A1,
COL22A1, COL23A1, COL24A1, COL25A1, COL27A1, COL28A1, COL4A1, COL4A4, COL5A2, COL6A3, COL6A5, COL8A1, COL9A1, COLEC12, COLGALT2, COMMD1, COMMD7, COMMD8, COMT, CORO2B, CORO7, COX18, CPA2, CPA6, CPB1,
CPB2, CPE, CPEB3, CPED1, CPLX2, CPNE4, CPNE5, CPPED1, CPQ, CPS1, CPSF4L, CPVL, CPXM2, CPZ, CR1, CRACDL, CRACR2A, CRCP, CREB3L2, CREB5, CRHBP, CRIM1, CRMP1, CROT, CRPPA,
CRTAC1, CRTC3, CRY1, CRY2, CRYBG1, CRYBG3, CSDE1, CSF1R, CSGALNACT1, CSMD1, CSMD2, CSMD3, CSNK2A2, CSPG4, CSRP1, CST5, CSTF1, CSTPP1, CTBP2, CTDSPL, CTIF, CTNNA2, CTNNA3, CTNNBL1, CTNND2,
CTTNBP2, CUBN, CUL1, CUX1, CWC22, CWC27, CWF19L2, CXADR, CXCL14, CYB5R1, CYP17A1, CYP2A6, CYP2B6, CYP2C8, CYP2J2, CYP4B1, CYP4F11, CYP4V2, CYTH4, CYTIP, DAAM1, DAB1, DAB2, DACH1, DACT2,
DAD1, DAP, DAPK1, DBH, DBX2, DCAF5, DCAKD, DCBLD1, DCBLD2, DCC, DCHS1, DCLK1, DCLK3, DDAH1, DDC, DDI2, DDR2, DECR1, DEFB114, DELEC1, DENND2A, DENND3, DEPDC1, DEPTOR, DERA,
DGAT2, DGKB, DGKD, DGKG, DGKH, DGKI, DHDDS, DHRS3, DHX30, DHX35, DIDO1, DIO2, DIP2B, DIP2C, DIPK1C, DIRAS2, DIS3L2, DISC1, DISP1, DKK2, DKK3, DLC1, DLEC1, DLG1, DLG2,
DLG5, DLGAP1, DLGAP2, DLST, DMRT1, DNA2, DNAAF9, DNAH11, DNAH12, DNAH3, DNAH7, DNAH9, DNAI1, DNAI2, DNAJC8, DNAJC9, DNAL1, DNALI1, DNASE1L3, DNHD1, DNM1, DNM1L, DNM3, DOC2B, DOCK1,
DOCK2, DOCK3, DOCK4, DOCK7, DOCK8, DOCK9, DOK6, DOP1B, DPH2, DPH6, DPH7, DPP10, DPP6, DPPA2, DPYD, DPYSL2, DPYSL3, DRAM2, DRC3, DRC8, DRD2, DRD3, DRD4, DROSHA, DSC3,
DSCAM, DSCAML1, DST, DTD1, DTNA, DUSP10, DUSP16, DYM, DYNC2H1, DYNLL1, DYNLRB2, DYSF, EAF2, EBF1, EBF2, ECPAS, ECT2L, EDIL3, EDRF1, EEF2, EEF2K, EEFSEC, EEPD1, EFCAB12, EFCAB3,
EFEMP1, EFHB, EFHC1, EFNA5, EFTUD2, EGF, EGLN3, EHMT1, EIF2AK3, EIF2B3, EIF3M, EIF4E, EIF4E2, EIF4G3, ELAPOR1, ELF1, ELK3, ELL2, ELMO1, ELMOD1, ELOVL2, ELOVL5, ELOVL7, EMC10, EMCN,
EMILIN2, EML6, EMSY, ENAH, ENOX1, ENPEP, ENPP2, ENPP3, ENTPD1, ENTREP2, EPB41L2, EPB41L3, EPB41L4A, EPB41L4B, EPC2, EPDR1, EPHA5, EPHA6, EPHA7, EPHB1, EPHX1, EPHX2, EPN2, EPRS1, EQTN,
ERAP1, ERBB4, ERBIN, ERC1, ERC2, ERCC6, ERG, ERGIC1, ERI1, ERICH3, ERICH6B, ERLIN1, ERN1, ERN2, ERO1A, ERO1B, ESCO2, ESM1, ESR1, ESR2, ESRRB, ESRRG, ETNK1, ETS2, ETV6,
ETV7, EVA1A, EVA1C, EVC, EVL, EXD1, EXO1, EXOC2, EXOC6, EXOSC6, EXT2, EYA2, EYA4, EYS, EZH2, EZR, F13A1, F5, FA2H, FADS2, FAF1, FAM107B, FAM110B, FAM114A1, FAM120A,
FAM120A2P, FAM120B, FAM124A, FAM131B, FAM135A, FAM13A, FAM151A, FAM162B, FAM163A, FAM167A, FAM171A1, FAM184A, FAM193A, FAM194C, FAM204A, FAM219A, FAM227B, FAM234A, FAM234B, FAM241B, FAM24B, FAM3B, FAM3C, FAM47E, FAM81B,
FANCC, FANCD2, FANK1, FAP, FAR2, FARP1, FARS2, FARSB, FASLG, FAT3, FAT4, FBLN1, FBLN5, FBN1, FBXL13, FBXL17, FBXL22, FBXL7, FBXO10, FBXO11, FBXO3, FBXO33, FBXO36, FCAMR, FCGR3A,
FCGR3B, FCHSD1, FCHSD2, FCRL1, FCRL4, FDX1, FECH, FER1L6, FEZ2, FGD3, FGD4, FGF12, FGF14, FGF20, FGF23, FGFR1, FGFR2, FGL1, FHAD1, FHIP1A, FHIT, FHOD3, FILIP1L, FIRRM, FKBP5,
FLACC1, FLI1, FLJ42220, FLNB, FLT3, FMN1, FMN2, FMNL2, FMO5, FNBP1, FNBP1L, FNDC1, FNDC3B, FNIP2, FOCAD, FOLH1, FOLR1, FOXJ3, FOXN2, FOXN3, FOXO3, FOXP1, FREM1, FRMD3, FRMD4A,
FRMD4B, FRMPD1, FRMPD2, FRRS1, FRY, FSIP1, FSTL4, FSTL5, FTO, FUBP3, FUT8, FUT9, FYB1, FYCO1, GABBR1, GABBR2, GABPB2, GABRA2, GABRA4, GABRB1, GABRB3, GABRG1, GABRG3, GAD2, GALNS,
GALNT10, GALNT13, GALNT14, GALNT16, GALNT18, GALNT2, GALNT6, GALNTL6, GAN, GAP43, GAREM1, GARNL3, GARRE1, GAS7, GASK1A, GBE1, GBF1, GBP4, GCFC2, GDA, GDAP2, GEN1, GFOD1, GFRA1, GGT7,
GHRL, GIGYF2, GIMAP8, GIN1, GJA9, GKN1, GLB1, GLB1L3, GLCE, GLE1, GLI2, GLIS1, GLIS3, GLO1, GLP2R, GLRX5, GLT1D1, GLT8D2, GLYATL3, GM2A, GMDS, GNA12, GNA13, GNA14, GNAI3,
GNAL, GNAO1, GNG7, GNPTAB, GNRH2, GOLGA1, GOLGA3, GOLM1, GOLPH3, GOLPH3L, GON4L, GOSR2, GP5, GP6, GPA33, GPATCH1, GPATCH2, GPATCH2L, GPC5, GPC6, GPD1L, GPHN, GPM6A, GPNMB, GPR149,
GPR155, GPR158, GPR176, GPR26, GPR39, GPX4, GRAMD2B, GRAMD4, GRAP2, GRB14, GRB2, GREM2, GRHL2, GRIA1, GRID1, GRID2, GRIK1, GRIK2, GRIK3, GRIK4, GRIN2A, GRIN2B, GRIN3A, GRIP1, GRIP2,
GRK3, GRK7, GRM1, GRM3, GRM5, GRM6, GRM7, GRM8, GSDME, GSG1, GSN, GSR, GSTO2, GTF2A1L, GTPBP8, GUCY1A2, GYS2, H2AC4, H3C2, HACD2, HAS2, HAUS6, HDAC1, HDAC9, HDC,
HEATR5B, HEBP1, HECTD4, HECW2, HEG1, HELQ, HEMK2, HEPHL1, HERC2, HERC3, HERC4, HFM1, HHAT, HHIP, HHIPL2, HINT1, HIP1R, HIPK2, HIVEP3, HK1, HKDC1, HLA-DOB, HMBOX1, HMCN2, HMGA1,
HMGCLL1, HMGXB4, HNF1B, HNF4A, HNMT, HOMER1, HOOK1, HOXA9, HP1BP3, HPCAL4, HPF1, HPSE2, HRK, HS2ST1, HS3ST2, HS3ST4, HS6ST1, HS6ST3, HSD17B2, HSF2, HSF2BP, HTR2A, HTRA1, HTRA3, HTT,
HUNK, HYAL4, HYDIN, HYLS1, IARS1, ICA1, ICA1L, IFI16, IFNG, IFT172, IFT88, IGDCC3, IGF1, IGF2BP3, IGFBP5, IGFN1, IGSF21, IGSF5, IL17A, IL18R1, IL19, IL1RAP, IL1RN, IL23R, IL26,
IL2RB, IL31RA, IL33, IL36RN, IL6R, IL7R, ILDR1, ILDR2, IMMP2L, IMPG1, ING5, INHBA, INO80, INPP4B, INPP5D, INSC, INSYN2B, INTS7, INTS8, IPCEF1, IPO11, IPO13, IQCH, IQCN, IQGAP2,
IRAG1, IRAG2, IRAK2, IRF2, ISCA1P1, ITFG1, ITGA11, ITGA4, ITGA5, ITGA9, ITGAE, ITGAV, ITGB3, ITGB3BP, ITGB8, ITIH5, ITPK1, ITPKB, ITPKC, ITPR1, ITPR2, ITPR3, ITPRID1, ITPRIP, IVNS1ABP,
JAK1, JAK2, JAKMIP1, JAKMIP2, JAML, JAZF1, JHY, JKAMP, JMJD1C, JPH1, JPH2, JPH3, JRK, KALRN, KANK1, KAT2B, KAT6B, KBTBD12, KCNA6, KCNAB1, KCNB1, KCNB2, KCND2, KCND3, KCNG4,
KCNH1, KCNH5, KCNH7, KCNIP4, KCNJ1, KCNJ16, KCNJ6, KCNK13, KCNK18, KCNK2, KCNK9, KCNMA1, KCNN3, KCNQ1, KCNQ3, KCNQ5, KCNU1, KCTD1, KCTD10, KCTD16, KCTD20, KDM2B, KDM3B, KDM4B, KDM4C,
KIAA0513, KIAA0825, KIAA1217, KIAA1549, KIAA1755, KIAA1958, KIF13A, KIF13B, KIF17, KIF19, KIF1B, KIF26B, KIF2A, KIF5C, KIF6, KIRREL3, KISS1, KL, KLF1, KLF12, KLF3, KLHDC7A, KLHL1, KLHL14, KLHL2,
KLHL29, KLHL38, KLRA1P, KLRC1, KLRC2, KLRG1, KNG1, KNTC1, KREMEN1, KRIT1, KRT25, KRT74, KRTAP17-1, KRTAP4-5, KSR1, KSR2, KTN1, KY, KYAT3, KYNU, L3HYPDH, L3MBTL4, LAMA1, LAMA2, LAP3,
LAPTM4B, LARGE1, LARP4B, LASP1, LATS2, LBP, LCE1C, LCK, LCOR, LCORL, LDAH, LDB2, LDLRAD3, LDLRAD4, LEAP2, LEPR, LEUTX, LGALS2, LGSN, LHFPL2, LHFPL3, LHFPL4, LHPP, LHX6, LIG3,
LIMCH1, LIMK2, LIN52, LIN54, LIN7A, LIN9, LINC01588, LINC02027, LINC02145, LINGO2, LINS1, LIPA, LMAN1L, LMBR1, LMCD1, LMF1, LMO1, LMO7, LMX1A, LNX1, LOC100128088, LOC100128317, LOC100128682, LOC100128714, LOC100128895,
LOC100129203, LOC100130798, LOC100131635, LOC100133315, LOC100286906, LOC100287160, LOC100287877, LOC100287944, LOC100288336, LOC100288798, LOC100289058, LOC100289455, LOC284395, LOC388210, LOC400682, LOC644070, LOC646377, LOC646730, LOC647020, LOC650293, LOX, LOXHD1, LOXL1, LPA, LPCAT2,
LPIN2, LPP, LRBA, LRFN2, LRFN5, LRGUK, LRIG1, LRIG3, LRIT2, LRMDA, LRP1B, LRP2, LRRC2, LRRC20, LRRC34, LRRC39, LRRC4C, LRRC55, LRRC7, LRRC74A, LRRC75A, LRRC8B, LRRC8C, LRRFIP1, LRRFIP2,
LRRIQ1, LRRK2, LRRN2, LRRN3, LRRTM4, LSAMP, LSM1, LSS, LTBP1, LTF, LTN1, LUZP2, LVRN, LYN, LYNX1, LYPD1, LYPD6, LYPD6B, LYSMD4, LYZL1, M1AP, MACF1, MACROD2, MACROH2A1, MAD1L1,
MAEL, MAGI1, MAGI2, MAGI3, MAGOHB, MALRD1, MAMDC2, MAML2, MAML3, MAN1A1, MAN1A2, MAN1C1, MAN2A1, MAN2B2, MANEA, MAP2, MAP3K13, MAP3K4, MAP3K5, MAP3K7, MAP3K8, MAP3K9, MAP4K3, MAP6, MAP9,
MAPK14, MAPK9, MAPKAP1, MAPRE2, MARCHF1, MARCHF11, MARCHF8, MARK1, MAST4, MAU2, MB21D2, MBNL2, MCC, MCCC1, MCCD1, MCF2L, MCF2L2, MCM10, MCOLN2, MCPH1, MCTP1, MCTP2, MDFIC, MDGA1, MDGA2,
MDH1B, MDH2, MDM4, ME3, MECOM, MED12L, MED13, MED13L, MEF2A, MEF2B, MEGF10, MEI1, MEIOB, MEIS1, MEIS2, MEMO1, MEOX2, MEP1B, MERTK, METAP1, METAP1D, METTL25, MEX3C, MFHAS1, MFSD6,
MFSD6L, MGAT4C, MGAT5B, MGMT, MGRN1, MGST2, MGST3, MIA3, MICAL2, MICAL3, MICU2, MIMS2, MINDY4B, MIPOL1, MIR99AHG, MITF, MKLN1, MKNK1, MKRN1, MLIP, MLLT1, MLLT3, MMD2, MMP20, MNAT1,
MND1, MOB3B, MOG, MORC1, MORF4L1, MOV10L1, MPHOSPH6, MPP4, MPP7, MPPED1, MPPED2, MPZL1, MRGPRX4, MROH1, MROH2A, MROH2B, MROH7, MROH8, MRPL1, MRPL10, MRPL19, MRPL22, MRPL46, MRPS18C, MRPS23,
MRRF, MRTO4, MS4A4E, MS4A7, MSANTD4, MSH2, MSH3, MSI2, MSR1, MSRA, MTARC2, MTCH1, MTERF1, MTMR12, MTMR14, MTMR7, MTOR, MTPAP, MTSS1, MTURN, MTUS1, MTUS2, MTX2, MUC2, MVB12B,
MYBPC1, MYBPC3, MYCBP, MYH10, MYH13, MYH7, MYLK4, MYO10, MYO16, MYO18A, MYO18B, MYO1A, MYO1E, MYO3B, MYO5A, MYO5B, MYO5C, MYO6, MYOCD, MYOF, MYOM1, MYPN, MYRIP, MYT1L, NAALAD2,
NAALADL2, NAB1, NACC2, NADK, NALCN, NALF1, NARF, NARS2, NAV2, NAV3, NAXD, NBAS, NBN, NBR1, NCALD, NCAM1, NCAM2, NCAPD3, NCK2, NCKAP5, NCOA1, NCOA2, NCOA6, NDNF, NDRG1,
NDRG4, NDST3, NDST4, NDUFA5, NDUFA8, NDUFAF2, NDUFAF5, NDUFS8, NECAB2, NEDD4L, NEDD9, NEGR1, NEK10, NEK11, NEK3, NEK6, NELFA, NELL1, NELL2, NEUROD4, NEXN, NF1, NF2, NFASC, NFATC2,
NFE2L3, NFIA, NFIC, NFIL3, NFKB1, NFKBIA, NFKBIL1, NFRKB, NGEF, NIN, NKAIN2, NKAIN3, NLGN1, NLK, NLN, NLRP1, NLRP14, NLRP5, NLRP8, NME7, NME8, NMNAT1, NMNAT2, NMT1, NMT2,
NMU, NOD2, NOL4, NOL8, NOM1, NOS1, NOS1AP, NOSTRIN, NOTCH2, NOX4, NPAS3, NPFFR1, NPHP4, NPHS2, NPR3, NPSR1, NPTXR, NPY2R, NPY4R, NQO2, NR1I2, NR2C1, NR2C2, NR3C2, NR4A2,
NR5A2, NR6A1, NRAP, NRAS, NRCAM, NRG1, NRG3, NRIP1, NRSN1, NRXN1, NRXN3, NSL1, NSMCE2, NSUN2, NSUN6, NTF3, NTM, NTNG1, NTRK2, NTRK3, NUCKS1, NUDCD3, NUDT12, NUGGC, NUMA1,
NUP210, NUP214, NUP42, NUP50, NWD1, NWD2, NXPE4, NXPH1, NYAP2, OASL, OBSCN, OCA2, ODF1, ODF2, OGN, OLA1, OLFM1, OLFM3, OLFML2B, OLR1, OPCML, OPRM1, OPTN, OR10G4, OR11A1,
OR1E1, OR2L13, OR3A3, OR4D1, OR4K5, OR51G1, OR5W2, OR8I2, OSBP2, OSBPL10, OSBPL1A, OSBPL3, OSBPL7, OSBPL8, OSCP1, OTOA, OTOGL, OTULIN, OVOL1, OXGR1, P2RX7, P2RY12, P2RY6, P3H2, P4HA1,
P4HA3, PACRG, PACS1, PACSIN2, PADI2, PAG1, PAK1, PAK5, PALLD, PALM2AKAP2, PALMD, PAM, PAMR1, PANK1, PAPLN, PAPPA, PAPPA2, PAPSS2, PARD3, PARD3B, PARD6G, PARM1, PARN, PARP11, PARP4,
PARP6, PARPBP, PARVB, PATJ, PAX5, PAX6, PAX8, PAX9, PAXIP1, PBK, PBRM1, PBX1, PCCA, PCDH10, PCDH15, PCDH7, PCDH9, PCDHGA1, PCDHGA2, PCDHGA3, PCLO, PCM1, PCMTD1, PCNX1, PCNX2,
PCP4, PCSK2, PCSK6, PDCD6IP, PDE10A, PDE11A, PDE1A, PDE1C, PDE4B, PDE4D, PDE4DIP, PDE5A, PDE6C, PDE6H, PDE7A, PDE8B, PDE9A, PDGFD, PDGFRA, PDIA5, PDIA6, PDPN, PDSS1, PDZD2, PDZRN3,
PEAK1, PEBP4, PELI2, PEMT, PENK, PEX14, PEX2, PEX5L, PFAS, PFKM, PGAP1, PGBD3, PGC, PGCKA1, PGLYRP4, PGM1, PGPEP1, PGR, PHACTR1, PHACTR2, PHACTR3, PHC2, PHF2, PHF21A, PHF21B,
PHKB, PHLDB2, PHLPP1, PHLPP2, PHTF1, PHYHIPL, PIGB, PIGN, PIGO, PIGP, PIK3C2A, PIK3C2B, PIK3R1, PIK3R3, PIK3R5, PIKFYVE, PINK1, PINX1, PIP4K2A, PIP5K1B, PIWIL4, PKD1L1, PKD1L3, PKD2, PKDCC,
PKHD1, PKHD1L1, PKN2, PKNOX2, PKP1, PKP4, PLA2G4A, PLA2G6, PLAGL2, PLCB1, PLCB4, PLCE1, PLCG2, PLCXD2, PLCXD3, PLD1, PLD5, PLEKHA2, PLEKHA6, PLEKHA7, PLEKHG1, PLEKHG7, PLEKHM3, PLEKHS1, PLGRKT,
PLPP1, PLPP4, PLPPR4, PLPPR5, PLSCR4, PLXDC1, PLXDC2, PLXNA2, PLXNA4, PML, PMS2, PNOC, PNPLA8, POC1B, POFUT1, POFUT3, POGZ, POLE, POLK, POLN, POLR1A, POLR1E, POLR2B, POLR3A, POLR3B,
POMP, PON1, POTEB, POU2F1, POU2F3, POU5F1, POU6F2, PPA2, PPARA, PPARD, PPFIA2, PPFIBP1, PPFIBP2, PPHLN1, PPIF, PPIL3, PPIP5K2, PPL, PPM1A, PPM1B, PPM1D, PPM1F, PPM1H, PPM1J, PPM1L,
PPP1R12A, PPP1R12B, PPP1R13B, PPP1R17, PPP1R1C, PPP2R1B, PPP2R2B, PPP2R2C, PPP2R5C, PPP3CA, PPP4R1, PRC1, PRDM1, PRDM16, PRDM4, PRDM5, PRDM6, PRELID2, PREP, PREX1, PREX2, PRG3, PRH1, PRIM2, PRKAG2,
PRKCA, PRKCB, PRKCD, PRKCE, PRKCH, PRKCQ, PRKDC, PRKG1, PRKG2, PRKN, PRKRA, PRLR, PRMT8, PRND, PROKR2, PROM1, PROSER1, PRPF18, PRR14L, PRR16, PRR4, PRR5, PRR5-ARHGAP8, PRRC2C, PRUNE2,
PSAP, PSD3, PSEN1, PSMB4, PSMB7, PSMC1, PSMD1, PSME4, PSTPIP1, PTBP2, PTBP3, PTCHD4, PTDSS1, QTMAN, RELCH, RESF1, RETREG1, RUBCN, SACK1B, SAMTOR, SHTN1, SMIM29, SPATA31F1, SPMIP2, SPMIP7,
STPG4, STUM, STYXL2, TAFA2, TAFA4, TAFA5, TASOR, TENT4B, TEX44, TMEM94, VPS35L, WASHC5, ZC3H11D, ZSWIM9
